Organism: Drosophila melanogaster
Source: Gene Ontology annotations
Aspect: biological process
Evidence codes: IBA biological aspect of ancestor; IMP mutant phenotype

Genes annotated directly (6):
- Rbfox1 (RNA-binding Fox protein 1): involved in, IMP PMID:29358748
- Parp1 (Poly-(ADP-ribose) polymerase 1): involved in, IMP PMID:16219773; IMP PMID:22242017
- jumu (jumeau): involved in, IMP PMID:20213139
- sle (slender lobes): involved in, IMP PMID:15848394
- vito (viriato): involved in, IMP PMID:21177347
- Arp6 (Actin-related protein 6): involved in, IBA

Further genes annotated to more specific terms (3):
Sirt2 CG7137 Myc

GO term: nucleolus organization
A process that is carried out at the cellular level which results in the assembly, arrangement of constituent parts, or disassembly of the nucleolus.
Identifier: GO:0007000
Synonyms: nucleolus organisation
Parent terms: is a nucleus organization
Child terms with annotated genes: nucleologenesis (1); nucleolar chromatin organization (2)
